# hsa circ 0054537

Organism: Homo sapiens
Source: miEAA, NPInter mature

microRNAs (1):
hsa-miR-130a-3p
